Set: Epilepsy microcephaly skeletal dysplasia
Species: Homo sapiens
Database: Enrichr library Rare Diseases AutoRIF ARCHS4 Predictions
Set type: genes associated with a disease
Resource: https://amp.pharm.mssm.edu/geneshot/

Genes (200):
AC005154.8, ACBD3, ACP2, ACP5, ADAP2, AFG1L, AHRR, ANXA5, APIP, ARF4, ARMC9, ASB9, ATP6AP2, ATP6V1C1, ATP6V1G1, ATPAF2, C1QA, C1QC, C6orf62, CALU, CD163, CD59, CD63, CD68, CDK7,
CENPP, CHMP4BP1, CHMP5, CMKLR1, COLGALT1, CREG1, CTSB, CTSD, CTSL, CTSZ, CUTC, CYP1B1, DCTN4, DDIT3, DEPTOR, DNTTIP2, DRAM1, ECM1, EIF2B4, ELL2, ELOA, EMILIN2, ENG, ERO1A, ERVMER34-1,
EVA1B, FICD, FNIP2, FOLR2, FPR3, FTL, FUCA1, GBE1, GLA, GM2A, GOSR2, GPNMB, GPR137B, GRPEL1, GSTO1, HBS1L, HERPUD1, HEXA, HEXB, HMGB1P44, HMGN2P6, HMOX1, HSD17B14, IAH1, ICOSLG,
IFI30, INKA1, ITPRIPL2, KCNJ5-AS1, KLK2, LACC1, LACTB2, LAIR1, LAMP1, LAPTM4A, LCN6, LGMN, LHFPL2, LILRB4, LILRB5, LLNLR-285B5.1, LRP12, LRRC37A7P, LRRC75A, LYSET, MAFB, MAP1LC3B, MAPK1IP1L, MED7, MERTK,
METRNL, METTL18, MMP14, MMP19, MMP9, MREG, MSC, MSR1, MSRB3, NAA20, NDUFV2P1, NEK6, NIP7, NPC2, NR1H3, OSGIN1, OSTC, OVCH2, P2RX4, P2RY6, PAK1IP1, PGM3, PLA2G7, PLAUR, PLGRKT,
PLXND1, PPCS, PPP6R3, PRDX3, PSMD14, PWP1, PXDC1, RAB18, RAB20, RAB7B, RBFA, RECK, RIOK2, RIOX1, RIPK2, RNASE1, RP11-1074O12.1, RP11-452J6.2, RP11-460G11.2, RP11-49K24.6, RP11-568K15.1, RP11-81H14.3, RPS20P4, RRAGC, RTCB,
RUNX1, SAR1A, SEC22B, SEC24A, SELENOS, SEMA6B, SKIC8, SLAMF8, SLC15A3, SLC25A19, SLC26A11, SLC49A3, SMAD1, SMIM15, SNAPIN, SOCS2, SPCS2, SPDYE21, SPHK1, SRPRB, SSR1, STAB1, STARD3NL, STRC, SWAP70,
TAF9B, TCEAL1, TEFM, TEN1, TIGAR, TM4SF18, TM4SF19, TMED3, TMEM126B, TMEM145, TMEM255B, TMEM263, TMEM33, TMEM51, TPRA1, TREM2, TSPAN4, TXNDC9, TXNL1, VKORC1, VPS26A, VSIG4, WTAP, ZNF404, ZNF433
